SMAD protein complex assembly (GO:0007183)
Mus musculus, miEAA, GO Annotations indirect mature

microRNAs (29):
- mmu-miR-122-5p
- mmu-miR-130b-3p
- mmu-miR-136-5p
- mmu-miR-140-3p
- mmu-miR-140-5p
- mmu-miR-146b-5p
- mmu-miR-15a-5p
- mmu-miR-181b-5p
- mmu-miR-18a-5p
- mmu-miR-18b-5p
- mmu-miR-199a-3p
- mmu-miR-23b-3p
- mmu-miR-23b-5p
- mmu-miR-24-3p
- mmu-miR-26a-5p
- mmu-miR-27a-3p
- mmu-miR-27b-3p
- mmu-miR-29b-2-5p
- mmu-miR-30a-5p
- mmu-miR-30c-5p
- mmu-miR-324-3p
- mmu-miR-329-3p
- mmu-miR-362-3p
- mmu-miR-466f-3p
- mmu-miR-466q
- mmu-miR-467f
- mmu-miR-497b
- mmu-miR-669c-3p
- mmu-miR-7b-5p
